# Dystonic Disorders

Organism: Homo sapiens
Source: Comparative Toxicogenomics Database

Marker or mechanism genes (7):
- THAP1 (THAP domain containing 1): PMID 23222958
- GNAL (G protein subunit alpha L): PMID 23222958
- PRKRA (protein activator of interferon induced protein kinase EIF2AK2): PMID 18243799
- GLRA1 (glycine receptor alpha 1): PMID 17114051
- KMT2B (lysine methyltransferase 2B): OMIM 617284
- ALDH5A1 (aldehyde dehydrogenase 5 family member A1): PMID 17438226
- TOR1A (torsin family 1 member A): PMID 23222958

Identifier: MESH:D020821
